Organism: Homo sapiens
Source: Harmonizome dataset COSMIC Cell Line Gene CNV Profiles
Set type: cell line
Association: gene-cell line associations by copy number variation of gene across cell lines
Measurement: copy number variation by microarray

High copy number (55):
UVRAG, KRTAP5-8, KRTAP5-7, KRTAP5-11, KRTAP5-9, KRTAP5-10, NADSYN1, FLJ42102, DHCR7, SHANK2-AS3, MIR3664, TPCN2, FADD, MIR548K, MYEOV, PPFIA1, ANO1, FGF3, CTTN, FGF4, FGF19, CCND1, LTO1, MAP3K4, PRKN,
AGPAT4-IT1, AGPAT4, FAT3, ARHGAP42, CNTN5, TRPC6, MIR3920, LOC101054525, PGR, WTAPP1, DCUN1D5, MMP3, MMP12, DYNC2H1, MMP8, MMP1, ANGPTL5, MMP10, MMP27, MMP13, CEP126, BIRC3, BIRC2, YAP1, MMP20,
TMEM123, CFAP300, MMP7, SHANK2-AS1, SHANK2

Low copy number (10):
MIR106A, MIR19B2, MIR18B, MIR92A2, CCDC160, MIR20B, MIR363, GPC3, GPC4, ZNF705G

Gene set: ES-2
